# autosomal dominant intellectual developmental disorder 3

Organism: Rattus norvegicus
Source: Alliance of Genome Resources disease annotations
Evidence codes: IEA electronic annotation

An autosomal dominant intellectual developmental disorder that has material basis in an autosomal dominant mutation of the CDH15 gene on chromosome 16q24.3.

Associated genes (1):
- Cdh15 (cadherin 15): implicated via orthology, IEA based on CDH15 (Hsa)

Identifier: DOID:0070033
Synonyms: autosomal dominant mental retardation 3; autosomal dominant non-syndromic intellectual disability 3; CDH15-RELATED CONDITION; INTELLECTUAL DISABILITY, AUTOSOMAL DOMINANT 3; MRD3
Parent terms: is a autosomal dominant intellectual developmental disorder
